arylsulfatase activity (GO:0004065)
Mus musculus, miEAA, GO Annotations indirect mature

microRNAs (7):
mmu-miR-181a-5p, mmu-miR-186-5p, mmu-miR-26a-5p, mmu-miR-297a-5p, mmu-miR-511-3p, mmu-miR-7b-5p, mmu-miR-871-5p
